GO Biological Process 2026
Organism: Homo sapiens
Source: Enrichr
Each entry lists genes annotated to a Gene Ontology biological process.

Negative Regulation of Cholesterol Metabolic Process (GO:0090206): APOE, CHLSN, ERLIN1, ERLIN2, INSIG1, MARCHF6, SCAP
Negative Regulation of Circadian Rhythm (GO:0042754): CIPC, CRY1, CRY2, PASD1, PER2, PIWIL2, SFPQ, SIN3A
Negative Regulation of Collagen Metabolic Process (GO:0010713): CIITA, CST3, EMILIN1, IL6, IL6R
Negative Regulation of Collateral Sprouting (GO:0048671): BCL11A, DCC, FGF13, PTPRS, ULK1, ULK2
Negative Regulation of Complement Activation, Classical Pathway (GO:0045959): C4BPA, C4BPB, CD46, CR1, CR1L, CR2, SUSD4
Negative Regulation of Complement-Dependent Cytotoxicity (GO:1903660): CD59, CLU, CR1, IL13, IL4
Negative Regulation of Cyclin-Dependent Protein Kinase Activity (GO:1904030): APC, CDK5RAP1, CDKN2A, INCA1, LATS1, LATS2, TFAP4
Negative Regulation of Cyclin-Dependent Protein Serine/Threonine Kinase Activity (GO:0045736): APC, CDK5RAP1, CDKN2A, INCA1, LATS1, LATS2, TFAP4
Cellular Response to Interleukin-18 (GO:0071351): AKT1, IL18, IL18R1, IL18RAP, PDGFB, PIK3R1
Negative Regulation of Cytoplasmic Translational Initiation (GO:1904689): EPRS1, GAPDH, HHEX, RPL13A, SYNCRIP
Negative Regulation of Delayed Rectifier Potassium Channel Activity (GO:1902260): ANK3, KCNE1, KCNE2, KCNE3, KCNQ1, KCNRG
Negative Regulation of Dendritic Cell Apoptotic Process (GO:2000669): AXL, CCL19, CCL21, CCR7, CXCL12, GAS6, LILRB1
Negative Regulation of Dendritic Cell Differentiation (GO:2001199): CLEC12A, FCGR2B, HLA-G, LILRB1, TMEM176A, TMEM176B
Negative Regulation of Dendritic Spine Development (GO:0061000): APOE, EFNA1, GRIN3A, NGEF, NLGN1, PTPRS, SRGAP2C
Negative Regulation of Dendritic Spine Maintenance (GO:1902951): APOE, APP, FYN, GRIN2B, PRNP
Negative Regulation of Dephosphorylation (GO:0035305): ARPP19, CHP1, EPM2A, INPP5K, MAST3, URI1
Negative Regulation of Digestive System Process (GO:0060457): DCANP1, HAMP, NEUROG1, NR1H3, PTGER3, TFF2, TIFAB
Negative Regulation of Double-Strand Break Repair via Nonhomologous End Joining (GO:2001033): AUNIP, CYREN, ERCC6, HMGA2, HSF1, MRE11, NUDT16L1, TFIP11
Cellular Response to Mineralocorticoid Stimulus (GO:0071389): GPER1, SCNN1A, SCNN1B, SCNN1D, SCNN1G
Osteoblast Development (GO:0002076): ACHE, CLEC5A, GLI2, LIMD1, MEN1, PTHLH
Negative Regulation of Excitatory Postsynaptic Potential (GO:0090394): CBLN1, LRRK2, MTMR2, NLGN4X, PTEN, TMEM25
Negative Regulation of Execution Phase of Apoptosis (GO:1900118): BCL2L1, CIDEA, CXCR3, DFFA, FZD3, HSPD1
Negative Regulation of Extracellular Matrix Disassembly (GO:0010716): CST3, DPP4, FAP, GDPD2, RECK, TGFB1, TIMP3
Negative Regulation of Fatty Acid Oxidation (GO:0046322): ACADL, ACADVL, AKT1, APPL2, MFSD2A, PLIN5, SIRT4, SOX9
Negative Regulation of Fertilization (GO:0060467): ASTL, PLAT, ZP1, ZP2, ZP4
Negative Regulation of Fibroblast Migration (GO:0010764): FGF2, HAS1, HYAL2, ITGB1BP1, MACIR, RAC1
Negative Regulation of Glial Cell Apoptotic Process (GO:0034351): CCL2, DLL1, GAS6, PRKCA, PRKCD, PRKCH, PRKCI, TREM2
Negative Regulation of Glial Cell Proliferation (GO:0060253): CERS2, DICER1, HES1, NOTCH1, RNF10, SKI, SOX11
Negative Regulation of Gliogenesis (GO:0014014): CNTF, CNTFR, GDPD2, HES1, NOTCH1, SIRT2, SOX11
Negative Regulation of Glycogen Biosynthetic Process (GO:0045719): ENPP1, GRB10, GSK3A, GSK3B, INPP5K, PASK, SELENOS
Negative Regulation of Glycoprotein Metabolic Process (GO:1903019): ACOT8, APCS, CST3, JAK3, MEST, PTX3
Telencephalon Cell Migration (GO:0022029): EFHC1, FGF13, FOXB1, HTR6, LRRK2, PEX13
Negative Regulation of Granulocyte Differentiation (GO:0030853): ADIPOQ, C1QC, CEACAM1, INPP5D, PRDM16, RARA, RUNX1
Negative Regulation of Heart Rate (GO:0010459): AGTR2, FKBP1B, PLN, RNLS, SPTBN4, SPX, SRI
Positive Regulation of Oxidative Stress-Induced Intrinsic Apoptotic Signaling Pathway (GO:1902177): FBXW7, MCL1, SFPQ, SOD1, VNN1
Tongue Development (GO:0043586): INTU, NKX2-6, SIX4, TBX1, WDPCP, WNT10A
Negative Regulation of Humoral Immune Response (GO:0002921): CD55, CD59, CLU, CR1, FCGR2B, FOXJ1, MASP1
Negative Regulation of Hydrogen Peroxide-Mediated Programmed Cell Death (GO:1901299): HGF, MET, PARK7, PINK1, RACK1, TRAP1
Negative Regulation of Macrophage Chemotaxis (GO:0010760): C5, DDT, MIF, SLAMF8, STAP1
Marginal Zone B Cell Differentiation (GO:0002315): DLL1, DOCK10, DOCK11, LFNG, MFNG, NOTCH2, PTK2B
